# MTRR

Organism: Homo sapiens
Source: Harmonizome dataset Pathway Commons Protein-Protein Interactions
Set type: interacting protein
Association: protein-protein associations from low-throughput or high-throughput protein-protein interaction data
Measurement: association by data aggregation

5-methyltetrahydrofolate-homocysteine methyltransferase reductase. Methionine is an essential amino acid required for protein synthesis and one-carbon metabolism. Its synthesis is catalyzed by the enzyme methionine synthase. Methionine synthase eventually becomes inactive due to the oxidation of its cob(I)alamin cofactor. The protein encoded by this gene regenerates a functional methionine synthase via reductive methylation. It is a member of the ferredoxin-NADP(+) reductase (FNR) family of electron transferases. Patients of the cbl-E complementation group of disorders of folate/cobalamin metabolism are defective in reductive activation of methionine synthase. Alternative splicing of this gene results in multiple transcript variants encoding distinct isoforms. [provided by RefSeq, Jul 2008] (NCBI Entrez Gene Database, 4552)

Genes (6):
ELAVL1, FH, H2AC13, MMAB, PAPSS1, UBC

Link: http://www.ncbi.nlm.nih.gov/gene/4552
